positive regulation of interleukin-10 production
Homo sapiens, Gene Ontology annotations

Any process that activates or increases the frequency, rate, or extent of interleukin-10 production.

Identifier: GO:0032733
Synonyms: positive regulation of IL-10 production; up regulation of interleukin-10 production; up-regulation of interleukin-10 production; upregulation of interleukin-10 production
Parent terms: is a positive regulation of cytokine production; is a regulation of interleukin-10 production
Regulates: positively regulates interleukin-10 production
Aspect: biological process
Evidence codes: IBA biological aspect of ancestor; IDA direct assay; IEA electronic annotation; IGI genetic interaction; IMP mutant phenotype; ISS sequence or structural similarity; NAS non-traceable author statement; TAS traceable author statement

Genes annotated directly (39):
- CD274 (CD274 molecule): involved in, IDA PMID:10581077
- CD28 (CD28 molecule): involved in, IDA PMID:8617933
- CD40LG (CD40 ligand): involved in, IDA PMID:8617933
- CD46 (CD46 molecule): involved in, IDA PMID:12540904
- CLEC7A (C-type lectin domain containing 7A): involved in, IDA (occurs in dendritic cell) PMID:19358895; ISS (occurs in dendritic cell; part of cell activation; part of response to yeast); IEA
- EBI3 (Epstein-Barr virus induced 3): involved in, NAS PMID:28300844
- F2RL1 (F2R like trypsin receptor 1): involved in, IDA PMID:18453611
- HMGB1 (high mobility group box 1): involved in, IDA PMID:22473704
- HSPD1 (heat shock protein family D (Hsp60) member 1): involved in, IDA PMID:16148103
- IL12B (interleukin 12B): involved in, IDA PMID:15265908; TAS PMID:18675459
- IL13 (interleukin 13): involved in, IGI with IL4 (occurs in M2 macrophage; part of negative regulation of inflammatory response) PMID:30634164
- IL23A (interleukin 23 subunit alpha): involved in, IDA PMID:15265908; TAS PMID:18675459
- IL27 (interleukin 27): involved in, NAS PMID:28300844
- IL27RA (interleukin 27 receptor subunit alpha): involved in, NAS PMID:28300844
- IL4 (interleukin 4): involved in, IGI with IL13 (occurs in M2 macrophage; part of negative regulation of inflammatory response) PMID:30634164
- IL6 (interleukin 6): involved in, IDA (occurs in peripheral blood mononuclear cell; part of positive regulation of cytokine production involved in inflammatory response) PMID:31886314
- IL6ST (interleukin 6 cytokine family signal transducer): involved in, NAS PMID:28300844
- INAVA (innate immunity activator): involved in, IMP PMID:28436939
- IRF4 (interferon regulatory factor 4): involved in, IDA PMID:12374808
- ISG15 (ISG15 ubiquitin like modifier): involved in, IDA PMID:29100055
- LGALS9 (galectin 9): involved in, IDA (occurs in T cell; occurs in dendritic cell, human) PMID:16116184; IDA (occurs in peripheral blood mononuclear cell) PMID:20209097
- LILRA5 (leukocyte immunoglobulin like receptor A5): involved in, IDA (occurs in peripheral blood mononuclear cell) PMID:19009525
- MIR145 (microRNA 145): acts upstream of, IDA (part of negative regulation of inflammatory response; occurs in M2 macrophage) PMID:30634164
- NOD2 (nucleotide binding oligomerization domain containing 2): acts upstream of, ISS
- PIBF1 (progesterone immunomodulatory binding factor 1): involved in, IDA PMID:14634107
- PLCG2 (phospholipase C gamma 2): involved in, ISS (occurs in macrophage; part of macrophage activation involved in immune response); ISS (occurs in dendritic cell; part of cell activation; part of cellular response to lectin); IEA
- PRKCZ (protein kinase C zeta): involved in, ISS; IEA
- PYCARD (PYD and CARD domain containing): involved in, IMP PMID:16982856
- RAD21 (RAD21 cohesin complex component): involved in, IEA
- RBM47 (RNA binding motif protein 47): involved in, IEA
- STAT3 (signal transducer and activator of transcription 3): involved in, IGI with RNAcentral:URS00004E0808_9606, IL6 (occurs in peripheral blood mononuclear cell; part of positive regulation of cytokine production involved in inflammatory response) PMID:31886314
- SYK (spleen associated tyrosine kinase): involved in, IMP (occurs in dendritic cell) PMID:19358895
- TIGIT (T cell immunoreceptor with Ig and ITIM domains): involved in, IMP PMID:19011627; IBA
- TLR4 (toll like receptor 4): involved in, ISS; IEA
- TLR9 (toll like receptor 9): involved in, ISS; IEA
- TNFSF4 (TNF superfamily member 4): involved in, ISS
- TREM2 (triggering receptor expressed on myeloid cells 2): involved in, IEA
- TSLP (thymic stromal lymphopoietin): involved in, IMP PMID:17242164; IBA
- XCL1 (X-C motif chemokine ligand 1): involved in, IDA PMID:18832695

Complexes and other annotated entities (1):
- Interleukin-27 receptor-ligand complex: involved in, NAS PMID:28300844
